Organism: Homo sapiens
Source: miEAA, miRWalk GO mature

microRNAs (38):
- hsa-let-7a-5p
- hsa-let-7b-5p
- hsa-miR-1-3p
- hsa-miR-10a-5p
- hsa-miR-10b-5p
- hsa-miR-124-3p
- hsa-miR-125b-5p
- hsa-miR-130a-3p
- hsa-miR-130b-3p
- hsa-miR-143-3p
- hsa-miR-146a-5p
- hsa-miR-148b-3p
- hsa-miR-149-3p
- hsa-miR-155-5p
- hsa-miR-185-5p
- hsa-miR-191-5p
- hsa-miR-193b-3p
- hsa-miR-21-5p
- hsa-miR-221-3p
- hsa-miR-24-3p
- hsa-miR-26b-5p
- hsa-miR-302a-3p
- hsa-miR-302b-3p
- hsa-miR-302c-3p
- hsa-miR-302d-3p
- hsa-miR-30b-5p
- hsa-miR-30c-5p
- hsa-miR-30e-3p
- hsa-miR-335-5p
- hsa-miR-34a-5p
- hsa-miR-451a
- hsa-miR-505-3p
- hsa-miR-613
- hsa-miR-615-3p
- hsa-miR-633
- hsa-miR-7-5p
- hsa-miR-744-5p
- hsa-miR-802

microRNA set: GO0032270 positive regulation of cellular protein metabolic process
